Organism: Homo sapiens
Source: DSigDB
Evidence: text mining of abstracts

Genes named with it (12):
- ALB (albumin): PMID 21618691, 22079738, 22332745, 24499088, 19878101, 22619188
- ATP8A2 (ATPase phospholipid transporting 8A2): PMID 22928498, 24531815, 23422721, 24159817, 23727393
- C12orf57 (chromosome 12 open reading frame 57): PMID 21605778, 24612796, 23028854, 24383952, 20392676, 23644500
- CBL (Cbl proto-oncogene): PMID 24383952, 24865983, 23376076, 25010553, 24454838
- GCG (glucagon): PMID 24410108, 24410108, 20720259, 20720259, 22445513, 22829581
- GGH (gamma-glutamyl hydrolase): PMID 21964757, 22234888, 19859676, 22975045, 22182933, 20231469
- GHSR (growth hormone secretagogue receptor): PMID 22975065, 22975045, 22526011, 21763742, 22182933, 22182933
- GINS1 (GINS complex subunit 1): PMID 23509807, 20685872, 22496361, 25010553, 24454838, 20811782
- INS (insulin): PMID 20424137, 20581042, 24399728, 19914303, 23835688, 20723699
- LBR (lamin B receptor): PMID 23028854, 21714837, 21029757, 22225632, 22913372, 22871146
- MBOAT4 (membrane bound ghrelin O-acyltransferase MBOAT4): PMID 22975065, 21646729, 21646729, 22526011, 20231469, 22543218
- PHETA1 (PH domain containing endocytic trafficking adaptor 1): PMID 24363150, 22980863, 24731826, 21796287, 21120585, 22262019

Compound: octanoic acid
